GO term: positive regulation of protein localization to endosome
Species: Sus scrofa
Database: Gene Ontology annotations
Description: Any process that activates or increases the frequency, rate or extent of protein localization to endosome.
Identifier: GO:1905668
Synonyms: positive regulation of protein localisation in endosome; positive regulation of protein localization in endosome; up regulation of protein localisation in endosome; up regulation of protein localization in endosome; up regulation of protein localization to endosome; up-regulation of protein localisation in endosome
Parent terms: is a positive regulation of protein localization; is a regulation of protein localization to endosome
Regulates: positively regulates protein localization to endosome
Child terms with annotated genes: positive regulation of protein localization to early endosome (6)
Aspect: biological process
Evidence codes: IBA biological aspect of ancestor; IEA electronic annotation

Genes annotated directly (4):
- ABHD17A (abhydrolase domain containing 17A, depalmitoylase): involved in, IBA
- ABHD17B (abhydrolase domain containing 17B, depalmitoylase): involved in, IEA
- ABHD17C (abhydrolase domain containing 17C, depalmitoylase): involved in, IBA
- ZDHHC1 (zinc finger DHHC-type containing 1): involved in, IEA

Further genes annotated to more specific terms (6):
- RDX (radixin)
- NF2 (NF2, moesin-ezrin-radixin like (MERLIN) tumor suppressor)
- DTX3L (deltex E3 ubiquitin ligase 3L)
- EGF (epidermal growth factor)
- MSN (moesin)
- EZR (ezrin)
